# Obesity, Abdominal

Organism: Homo sapiens
Source: Enrichr library DisGeNET
Set type: genes associated with a disease
Resource: https://www.disgenet.org

Genes (38):
- AIP (AHR interacting HSP90 co-chaperone)
- AKT2 (AKT serine/threonine kinase 2)
- ALMS1 (ALMS1 centrosome and basal body associated protein)
- ARL14EP (ARF like GTPase 14 effector protein)
- ARMC5 (armadillo repeat containing 5)
- CDH23 (cadherin related 23)
- CREBBP (CREB binding lysine acetyltransferase)
- DYRK1B (dual specificity tyrosine phosphorylation regulated kinase 1B)
- EP300 (EP300 lysine acetyltransferase)
- FMR1 (fragile X messenger ribonucleoprotein 1)
- GHR (growth hormone receptor)
- GNAS (GNAS complex locus)
- HDAC8 (histone deacetylase 8)
- HERC2 (HECT and RLD domain containing E3 ubiquitin protein ligase 2)
- HSD11B1 (hydroxysteroid 11-beta dehydrogenase 1)
- IGFALS (insulin like growth factor binding protein acid labile subunit)
- INPP5E (inositol polyphosphate-5-phosphatase E)
- LAS1L (LAS1 like ribosome biogenesis factor)
- LIPE (lipase E, hormone sensitive type)
- MAGEL2 (MAGE family member L2)
- MKRN3 (makorin ring finger protein 3)
- MKRN3-AS1 (MKRN3 antisense RNA 1)
- NDN (necdin, MAGE family member)
- NPAP1 (nuclear pore associated protein 1)
- PCNT (pericentrin)
- PDE11A (phosphodiesterase 11A)
- PHF6 (PHD finger protein 6)
- POGZ (pogo transposable element derived with ZNF domain)
- PRKAR1A (protein kinase cAMP-dependent type I regulatory subunit alpha)
- PWAR1 (Prader Willi/Angelman region RNA 1)
- PWRN1 (Prader-Willi region non-protein coding RNA 1)
- SLC7A7 (solute carrier family 7 member 7)
- SNHG14 (small nucleolar RNA host gene 14)
- SNORD115-1 (small nucleolar RNA, C/D box 115-1)
- SNORD116-1 (small nucleolar RNA, C/D box 116-1)
- SNRPN (small nuclear ribonucleoprotein polypeptide N)
- USP8 (ubiquitin specific peptidase 8)
- ZBTB20 (zinc finger and BTB domain containing 20)
